box C/D sno(s)RNA 3'-end processing
Bos taurus, Gene Ontology annotations

Any process involved in forming the mature 3' end of a box C/D RNA molecule.

Identifier: GO:0000494
Synonyms: box C/D RNA 3' end processing
Parent terms: is a sno(s)RNA 3'-end processing; is a box C/D sno(s)RNA processing
Aspect: biological process
Evidence codes: IBA biological aspect of ancestor; IEA electronic annotation

Genes annotated directly (2):
- FBL (fibrillarin): involved in, IBA
- LARP7 (La ribonucleoprotein 7, transcriptional regulator): involved in, IEA
